Phenotype: neural plate
Species: Danio rerio
Database: ZFIN single-gene phenotypes, by affected structure or process
Description: Portion of tissue that is the earliest recognizable dorsal ectodermal primordium of the central nervous system present near the end of gastrulation before infolding to form the neural keel; consists of a thickened pseudostratified epithelium.
Identifier: ZFA:0000132
Parent terms: is a anatomical entity; is a portion of tissue
Child terms with annotated genes: proneural cluster (1); presumptive floor plate (1); anterior neural plate (12); posterior neural plate (2); midbrain hindbrain boundary neural plate (4); neural plate border (4)
Aspect: zebrafish anatomy

Genes whose perturbation gives this phenotype (50):
- admp (anti-dorsalizing morphogenic protein): (increased size) WT + MO1-admp ZDB-PUB-011203-1
- amotl2a (angiomotin like 2a): (increased width) TU + MO1-amotl2a ZDB-PUB-070303-6
- apcdd1l (APC down-regulated 1 like): (increased distribution) WT + MO1-apcdd1l + MO4-tp53 ZDB-PUB-200423-9; (increased distribution) apcdd1l<x60/x60> ZDB-PUB-200423-9
- cdh2 (cadherin 2, type 1, N-cadherin (neuronal)): (dorsal convergence decreased occurrence) cdh2<fr7/fr7> ZDB-PUB-190214-5; (increased width) cdh2<p79emcf/p79emcf> ZDB-PUB-060906-17; (increased width) cdh2<tb8/tb8> ZDB-PUB-070912-10; 2 more
- cdk10 (cyclin dependent kinase 10): (dorsal region apoptotic) WT + MO1-cdk10 + MO4-tp53 ZDB-PUB-130816-36
- cenpw (centromere protein W): (mitotic spindle decreased functionality) WT + MO2-cenpw ZDB-PUB-110816-18
- chrd (chordin): (decreased thickness) WT + MO1-chrd ZDB-PUB-080212-1; (decreased length) WT + MO1-chrd ZDB-PUB-080212-1
- cthrc1a (collagen triple helix repeat containing 1a): (increased width) AB + MO1-cthrc1a ZDB-PUB-190512-8
- ctsba (cathepsin Ba): (spatial pattern) ctsba<p24bdth/+> (TL) ZDB-PUB-160220-5
- def6a (DEF6 guanine nucleotide exchange factor a): (increased width) WT + MO1-def6a ZDB-PUB-131122-18; (increased width) WT + MO2-def6a ZDB-PUB-111115-2
- desi2 (desumoylating isopeptidase 2): (increased width) TU + MO1-desi2 ZDB-PUB-080616-12
- eaf1 (ELL associated factor 1): (increased width) AB + MO1-eaf1 ZDB-PUB-090424-17
- eaf2 (ELL associated factor 2): (increased width) AB + MO1-eaf2 ZDB-PUB-090424-17
- fbxo5 (F-box protein 5): (increased width) fbxo5<x1/x1> ZDB-PUB-130514-1
- gbx1 (gastrulation brain homeobox 1): (wholly anteriorized) WT + MO1-gbx1 ZDB-PUB-090407-14
- gdf3 (growth differentiation factor 3): (increased width) WT + MO2-gdf3 ZDB-PUB-140604-3
- gmnn (geminin DNA replication inhibitor): (morphology) AB + MO2-gmnn ZDB-PUB-090330-4
- greb1 (growth regulating estrogen receptor binding 1): (increased width) greb1<zf1050/zf1050> ZDB-PUB-170614-5
- ift88 (intraflagellar transport 88 homolog): (establishment of mitotic spindle orientation process quality) ift88<tz288/tz288> ZDB-PUB-131108-24
- iqgap3 (IQ motif containing GTPase activating protein 3): (increased width) WT + MO1-iqgap3 ZDB-PUB-150820-4
- lmo4la (LIM domain only 4-like a): (increased size) WT + MO2-lmo4a + MO3-lmo4a ZDB-PUB-070820-2
- lurap1 (leucine rich adaptor protein 1): (increased width) lurap1<sdu20/sdu20> ZDB-PUB-171109-4
- map1b (microtubule-associated protein 1B): (cell migration decreased rate) AB + MO1-map1b ZDB-PUB-160120-3; (increased width) AB + MO1-map1b ZDB-PUB-160120-3; (increased width) AB + MO2-map1b ZDB-PUB-160120-3
- marcksl1b (MARCKS-like 1b): (posterior side T-shaped) WT + MO2-marcksl1b ZDB-PUB-160825-7
- mib1 (MIB E3 ubiquitin protein ligase 1): (increased width) AB/TU + MO1-mib1 ZDB-PUB-220211-8; (primary neuron increased amount) mib1<ta52b/ta52b> ZDB-PUB-990105-2; (spatial pattern) AB/TU + MO1-mib1 ZDB-PUB-220211-8
- mych (myelocytomatosis oncogene homolog): (apoptotic) AB + MO1-mych ZDB-PUB-080501-11
- ndr2 (nodal-related 2): (spatial pattern) ndr2<tf219/tf219> ZDB-PUB-010220-4
- neo1a (neogenin 1a): (increased width) AB + MO2-neo1a ZDB-PUB-190811-5
- pax3a (paired box 3a): (morphology) WT + MO3-pax3a ZDB-PUB-080422-3
- pigp (phosphatidylinositol glycan anchor biosynthesis, class P): (increased width) WT + MO1-pigp ZDB-PUB-150114-1; (increased width) WT + MO3-pigp ZDB-PUB-150114-1; (increased width) WT + MO2-pigp ZDB-PUB-150114-1
- prickle1a (prickle homolog 1a): (increased width) WT + MO1-prickle1a ZDB-PUB-030728-18
- ptk7a (protein tyrosine kinase 7a): (medial-lateral axis distended) ptk7a<hsc9/hsc9> ZDB-PUB-130410-17
- rap1b (RAP1B, member of RAS oncogene family): (increased width) WT + MO1-rap1b ZDB-PUB-070310-7
- rgma (repulsive guidance molecule BMP co-receptor a): (increased width) AB + MO2-rgma ZDB-PUB-190811-5; (increased width) AB + CRISPR1-rgma + CRISPR2-rgma ZDB-PUB-190811-5; (increased width) AB + MO1-rgma ZDB-PUB-190811-5
- rnf2 (ring finger protein 2): (decreased distribution) rnf2<ihb806/ihb806> (AB) ZDB-PUB-220921-1
- ryk (receptor like tyrosine kinase): (increased width) AB/TU + MO5-ryk ZDB-PUB-220211-8
- setdb2 (SET domain bifurcated histone lysine methyltransferase 2): (increased width) WT + MO1-setdb2 ZDB-PUB-140604-3
- smad2 (SMAD family member 2): (increased width) WT + MO4-smad2 ZDB-PUB-171204-53
- sox19b (SRY-box transcription factor 19b): (cell absent) WT + MO6-sox19b ZDB-PUB-191218-2; (cell absent) WT + MO7-sox19b ZDB-PUB-191218-2; (increased distribution) WT + MO6-sox19b ZDB-PUB-191218-2; 1 more
- spry2 (sprouty RTK signaling antagonist 2): (decreased length) WT + MO1-spry2 ZDB-PUB-110103-6; (increased width) WT + MO1-spry2 ZDB-PUB-110103-6
- spry4 (sprouty homolog 4 (Drosophila)): (increased width) WT + MO3-spry4 ZDB-PUB-110103-6; (decreased length) WT + MO3-spry4 ZDB-PUB-110103-6
- tax1bp3 (Tax1 (human T-cell leukemia virus type I) binding protein 3): (malformed) WT + MO1-tax1bp3 ZDB-PUB-070409-6
- tbx16 (T-box transcription factor 16): (increased width) tbx16<b104/b104> ZDB-PUB-070912-10
- tcf7l1a (transcription factor 7 like 1a): (spatial pattern) tcf7l1a<m881/m881> ZDB-PUB-190220-2; (increased distribution) tcf7l1a<m881/m881> ZDB-PUB-190220-2
- tdgf1 (teratocarcinoma-derived growth factor 1): (cell motility process quality) tdgf1<tz257/tz257> ZDB-PUB-140428-1; (cell migration process quality) tdgf1<tz257/tz257> ZDB-PUB-140428-1
- tnfsf18 (TNF superfamily member 18): (increased width) WT + MO2-tnfsf18 ZDB-PUB-090716-24
- vangl2 (VANGL planar cell polarity protein 2): (increased width) vangl2<m209/m209> ZDB-PUB-070912-10; (increased width) WT + MO1-vangl2 ZDB-PUB-081031-7
- wnt11f2 (wnt 11, family member 2): (increased size) wnt11f2<tz216/tz216> (AB) ZDB-PUB-070813-31
- wnt5b (wingless-type MMTV integration site family, member 5b): (increased width) WT + MO1-wnt5b ZDB-PUB-111115-2
- zic3 (zic family member 3 heterotaxy 1 (odd-paired homolog, Drosophila)): (increased width) AB + MO1-zic3 ZDB-PUB-120202-3

Further genes annotated to more specific terms (16):
amer1, antxr2a, chd7, ctnnb2, cygb1, foxd3, foxh1, gpc4, hesx1, hoxb1b, hsbp1b, mdkb, prdm5, tpbg1b, vrtn, zdhhc16a
